# ZSCAN21 (zinc finger and SCAN domain containing 21)

Organism: Homo sapiens
Source: ChEA3 tissue library, heart
Content: genes co-expressed with the factor in samples of this tissue

Co-expressed genes (300):
ENOPH1, CPSF3, BUD13, MGME1, RNF4, SNX5, CRKL, CSE1L, YTHDF1, MIS12, KDM1A, MRM2, CBX1, TTI1, PAICS, CCT2, NOLC1, RUVBL1, RPL6, CEP72, BRD8, XRCC5, CFAP298, CSTF1, TMEM216,
ALDH7A1, ACTL6A, RFWD3, ZIK1, PET117, UNG, SRSF7, BOD1, DNAAF2, WDCP, CCDC77, ALG8, ZNF195, ZSCAN9, SMARCD1, SLBP, ZNF134, WDR5, WDR53, CELSR3, APEX1, RPS25, AATF, POLR3C, JPT2,
RRP1B, SF3A3, CCT5, SRSF2, PIGC, MSH2, SINHCAF, MEX3C, CDC23, NONO, CHD1L, PNN, SMC3, NUP188, DEPDC1B, STK35, CTCF, JADE3, NUP85, LAS1L, AAAS, POLR2D, NPM1, AUNIP, UTP14A,
MASTL, NDC1, RPA2, POLR1D, ZNF202, FBXO5, ATIC, ARHGAP19, TAF5, PDCD2L, RNF34, GEMIN4, SIN3A, XPO7, RTCB, LCMT1, TSR1, MTNAP1, ZBTB9, CHEK1, POLG2, MKS1, ABHD17B, WDR75, ZNF391,
PARS2, SLC35B4, MED20, MFAP1, ZNF16, MSH6, MRPL3, OLA1, NUP50, CSNK2A2, ZNF93, KANSL2, XRCC6, DDX55, RFC3, DDX18, TTLL4, BORA, PPAT, NLN, CCT8, HDGF, WDHD1, ZNF473, SLC5A6,
MREG, RPL12, DSCC1, TXLNG, XRN2, E2F3, PITHD1, CKAP5, UGT3A2, LSM12, DPY30, PLPP6, EXOSC10, NAT10, SPDL1, POLE3, LARS1, ABCF1, PCNA, AADAT, GDI2, TCF20, EFTUD2, NKAIN1, TWNK,
CLK2, NUP205, COPS7B, MCM6, SF3B2, CNOT9, NSUN2, EIF4H, ANAPC7, NUP153, USP7, GMPR2, RSL1D1, RCC2, TRMT11, HEATR6, PPP4R3A, TRIM71, ZNF649, FBL, RBM12, SNRPA1, DDX31, ZBTB2, KHDRBS1,
HNRNPC, DDX11, DDX42, CCNB2, PCGF6, YWHAE, PGBD1, PLEKHA8P1, YAE1, RMI2, ZNF48, NUCLEOLIN, HSP90AB1, KDM2B, EXOSC9, CPSF4, CDC6, SEPTIN3, BAZ1B, ACP1, HMGXB4, DUSP12, VIPAS39, ZNF740, TIMELESS,
FANCD2, ZDHHC23, CDC25A, DERA, HASPIN, VANGL2, BUB1B, MAP3K9, NEMP1, PPM1H, PRIM1, IST1, PSTK, SNRNP200, DDIAS, BCL9, RAD54L, CCNJ, BLMH, TOPBP1, SAP130, POLR1C, PIGU, NCAPH, LSM14A,
CHEK2, KDM6A, CDC25C, KIF5C, CENPH, ZKSCAN4, URB2, PASK, NIP7, LONRF1, BRD7, FAM234B, TADA1, KCTD6, POLA1, CECR2, PIP5K1A, CSTF3, RPL5, GTF3C2, GGCT, GINS1, NUP62, SCML2, WDR20,
RNPS1, VPS33B, LDAH, ZBTB24, HMGB3, DDX20, KIF4A, ZNF689, SKA3, EEF1B2, HAUS1, CDYL, ISG20L2, FBXL12, TLK2, DDX50, SGPL1, RFC5, POLR2C, POGK, CDC7, NOP2, STIL, RCN2, ASF1A,
DNA2, SMPD4, EFNA4, FANCI, CDCA7, NKRF, ZC4H2, ZW10, SCAF4, C11orf98, POLD3, BRAP, TOMM20, PPP1R10, RAN, ZNF416, ARHGAP42, PHAF1, CASK, LTV1, POLDIP3, POM121C, C4orf46, WBP11, ZNF334
